# regulation of store-operated calcium entry

Organism: Canis lupus familiaris
Source: Gene Ontology annotations
Aspect: biological process
Evidence codes: IBA biological aspect of ancestor; IEA electronic annotation; ISS sequence or structural similarity

Any process that modulates the frequency, rate or extent of store-operated calcium entry.

Genes annotated directly (6):
- EFHB (EF-hand domain family member B): involved in, IBA; IEA
- SARAF (store-operated calcium entry associated regulatory factor): involved in, IEA
- HOMER3 (homer scaffold protein 3): involved in, IBA
- HOMER1 (homer scaffold protein 1): involved in, IBA; IEA
- GRAMD2A (GRAM domain containing 2A): involved in, IEA
- CASQ1 (calsequestrin 1): involved in, ISS

Identifier: GO:2001256
Synonyms: regulation of capacitative calcium entry; regulation of SOCE; regulation of store-operated calcium import
Parent terms: is a regulation of calcium ion transport
Regulates: regulates store-operated calcium entry
